Organism: Mus musculus
Source: miEAA, GO Annotations indirect mature

microRNAs (1):
- mmu-miR-802-5p

microRNA set: negative regulation of mesenchymal cell apoptotic process involved in mesonephric nephron morphogenesis (GO:0061296)
